# Npcs, Kidney

Organism: Homo sapiens
Source: singleCellBase
Tissue: Kidney

Markers, PMID 29449449 (4):
- CITED1 (Cbp/p300 interacting transactivator with ED-rich tail 1)
- DAPL1 (death associated protein like 1)
- LYPD1 (LY6/PLAUR domain containing 1)
- SIX1 (SIX homeobox 1)

Markers, PMID 29449449 (7):
- MEOX1 (mesenchyme homeobox 1)
- CITED1 (Cbp/p300 interacting transactivator with ED-rich tail 1)
- ROBO2 (roundabout guidance receptor 2)
- SIX1 (SIX homeobox 1)
- DAPL1 (death associated protein like 1)
- LYPD1 (LY6/PLAUR domain containing 1)
- TMEM100 (transmembrane protein 100)

Markers, PMID 29449449 (6):
- CITED1 (Cbp/p300 interacting transactivator with ED-rich tail 1)
- DAPL1 (death associated protein like 1)
- ID1 (inhibitor of DNA binding 1)
- LYPD1 (LY6/PLAUR domain containing 1)
- MEG3 (maternally expressed 3)
- SIX1 (SIX homeobox 1)

Markers, PMID 29449449 (10):
- CCND1 (cyclin D1)
- CITED1 (Cbp/p300 interacting transactivator with ED-rich tail 1)
- DAPL1 (death associated protein like 1)
- LHX1 (LIM homeobox 1)
- LYPD1 (LY6/PLAUR domain containing 1)
- MAFB (MAF bZIP transcription factor B)
- NPHS2 (NPHS2 stomatin family member, podocin)
- PAX8 (paired box 8)
- PODXL (podocalyxin like)
- SIX1 (SIX homeobox 1)

Markers, PMID 29449449 (6):
CENPF, CITED1, DAPL1, LYPD1, SIX1, TOP2A

Subtypes: Self-renewing NPCs; Primed NPCs; Differeniating NPCs; Proliferating NPCs
Papers: Conserved and Divergent Features of Mesenchymal Progenitor Cell Types within the Cortical Nephrogenic Niche of the Human and Mouse Kidney
